# generalized epilepsy with febrile seizures plus 2

Organism: Saccharomyces cerevisiae S288C
Source: Alliance of Genome Resources disease annotations
Evidence codes: IEA electronic annotation

A generalized epilepsy with febrile seizures plus that has material basis in heterozygous mutation in SCN1A on chromosome 2q24.3.

Associated genes (1):
- CCH1 (calcium channel protein CCH1): implicated via orthology, IEA based on SCN1A (Hsa), para (Dme)

Identifier: DOID:0111294
Synonyms: GEFS+2; GEFS+, type 2; GEFSP2; generalised epilepsy with febrile seizures plus 2; generalised epilepsy with febrile seizures plus type 2; generalized epilepsy with febrile seizures plus, type 2
Parent terms: is a generalized epilepsy with febrile seizures plus
